Set: PMC10136927__F3
Species: Homo sapiens
Database: Harmonizome dataset PFOCR Pathway Figure Associations 2024
Description: Targeting Wnt signaling pathway by the latest technologies (Pathway Figure Optical Character Recognition, )
Study: PMC10136927
Link: https://pfocr.wikipathways.org/figures/PMC10136927__F3.html
Set type: pathway
Association: protein-pathway associations extracted from figures in published literature
Measurement: association by literature curation

Genes (9):
LRP6 ZNRF3 CTNNB1 APC PTK7 RNF43 FZD7 LGR5 LRP5
